GO term: ferrous iron binding
Species: Aspergillus nidulans FGSC A4
Database: Gene Ontology annotations
Description: Binding to a ferrous iron ion, Fe(II).
Identifier: GO:0008198
Parent terms: is a iron ion binding
Aspect: molecular function
Evidence codes: IBA biological aspect of ancestor; IEA electronic annotation; ISS sequence or structural similarity

Genes annotated directly (1):
- dph3 (CSL family zinc fnger-containing protein): enables, ISS

Genes annotated directly: enables, IBA (5):
ANIA_01986, ANIA_03951, ANIA_04081, ANIA_04655, ANIA_07782

Genes annotated directly: enables, IEA (5):
- ANIA_06746 (DODA-type extradiol aromatic ring-opening family dioxygenase)
- ANIA_07554 (oxidative DNA demethylase)
- ANIA_08764 (DODA-type extradiol aromatic ring-opening family dioxygenase)
- BNA1
- thiA (thiamine thiazole synthase thiF)
